Organism: Homo sapiens
Source: ChEA3 tissue library, skin
Content: genes co-expressed with the factor in samples of this tissue

Co-expressed genes (300):
ATN1, CNOT3, ATXN2L, DVL3, HNRNPUL1, ACIN1, CPSF7, SF1, CRTC2, SYMPK, PRRC2A, SRRT, GSK3A, ZC3H18, SF3B2, NDOR1, PTMS, SETD1A, CIZ1, SF3A2, CHERP, INPPL1, CLPTM1, PRKCSH, POM121C,
PRKACA, SIN3B, HNRNPUL2-BSCL2, RANBP3, MTA1, SRRM2, SYVN1, PTBP1, KHSRP, PCNX3, RXRB, GANAB, BAG6, PTOV1, SRCAP, CCAR2, GNAS, PRPF19, CLASRP, ZNF512B, MLLT1, U2AF2, NLGN2, SUPT5H, CARM1,
TNPO2, SF3B4, GLYR1, SART1, RAVER1, SAFB, SF3A1, HCFC1, RHOT2, SCAF1, UBA1, AKT2, ZNF865, CPSF1, NEURL4, CTDNEP1, SNRNP200, CIC, WIZ, STRN4, HGS, ACTN4, ZDHHC18, MGRN1, ARHGDIA,
EWSR1, SAMD4B, KLC2, DCAF15, DTX3, SMARCB1, MAPK7, RAB11B, INO80E, RELA, LLGL1, SNRNP70, MEN1, ANKRD52, PPP6R1, ZNF653, UBTF, TMEM259, USP21, PCGF2, AKT1S1, PTPN23, POLR2A, PBX2, RP4-740C4.5,
ATP13A1, GDI1, GBF1, RAB1B, CALM3, CDK16, SSRP1, OTUD5, REXO1, SUPT6H, NACC1, NCOR2, MED25, PRPF8, CSNK1D, PPP5C, ZMIZ2, PYGO2, ILF3, PPRC1, HIRA, TMEM184B, SMARCD1, BAHD1, EDC4,
SMARCA4, HNRNPUL2, PCBP2, SZRD1, PATL1, PSMD3, TELO2, VAC14, CDC37, SPINDOC, PCBP1, RECQL4, ATXN7L3, FUS, CDH24, MAPKAPK2, POM121, TAF6, E2F4, RAB5C, ARFGAP1, UBE2I, KMT2B, CASKIN2, PFN1,
TAOK2, ERF, CFL1, FOXP4, ATP6V0C, HNRNPAB, RPL28, ZC3H3, STARD3, MED24, TMEM94, RALY, DAG1, UPF1, XPO6, GTF2F1, TCF3, PACS1, DNM2, USP5, LMNB2, SPATA25, PAF1, FBRS, SGTA,
WDR6, TACC3, KAT2A, DLG4, MED16, TEPSIN, ANAPC2, ZSWIM9, TNFRSF1A, ZBTB12, MED15, TAF1C, ARHGAP33, MAP2K7, MAST2, SMG5, INTS1, GIT1, GNAI2, FZR1, LZTS2, ANP32B, RBM42, BTBD2, NUP188,
KIFC1, LDB1, TAF6L, HSF1, CCDC116, YBX1, DDX54, MBD6, MYBBP1A, RAB35, PRCC, DDX11, TRIM28, ARF3, WDTC1, DLGAP4, ABL1, CAMTA2, CDC42EP1, PPP1R12C, EIF4G1, CAPNS1, CTC-281F24.5, EPN1, GGA3,
CAPN15, HSFX1, MATCAP1, ADD1, LASP1, LL0XNC01-240C2.1, CHTF18, PIP5K1A, GPR137, SELENON, NUCB1, LIME1, NOMO1, VARS1, POLD1, TAF15, PKN3, DAZAP1, SCAMP4, HDGF, RANGAP1, FBXL19, ELK1, MAZ, MAML1,
EEFSEC, SCAF4, RP11-603B24.2, GGT7, ZNF592, PABPC1, CHMP4B, TMEM201, MCM2, MBOAT7, RNF167, DOT1L, WDR5, DHX38, PNPLA2, USF2, PPP1R16A, AP2A1, SNAPC4, PPIL2, PPP1R9B, GALNT2, RAI1, QSOX2, PSME3,
DLST, CTB-50L17.10, AMH, MEPCE, XRCC1, BCAR1, PLXNB2, UBAP2L, TBC1D9B, NUP62, SORBS3, ATF6B, KLHL17, CXXC1, FAAP100, ZNF598, CPT1B, POLRMT, PLCG1, ZNF777, GNB2, HDAC10, CDK11B, CCDC86, MTA2

Transcription factor: ZNF384 (zinc finger protein 384)
